Organism: Danio rerio
Source: Gene Ontology annotations
Aspect: cellular component
Evidence codes: IBA biological aspect of ancestor; IEA electronic annotation

Genes annotated directly (3):
- ap5b1 (adaptor related protein complex 5 subunit beta 1): part of, IBA
- ap5s1 (adaptor related protein complex 5 subunit sigma 1): part of, IEA; IBA
- ap5m1 (adaptor related protein complex 5 subunit mu 1): part of, IBA

Further genes annotated to more specific terms (18):
- ap2m1a (adaptor related protein complex 2 subunit mu 1a)
- aftpha (aftiphilin a)
- sgip1a (SH3GL interacting endocytic adaptor 1a)
- ap2m1b (adaptor related protein complex 2 subunit mu 1b)
- ap1m3 (adaptor related protein complex 1 subunit mu 3)
- ap1s3a (adaptor related protein complex 1 subunit sigma 3a)
- ap2a1 (adaptor related protein complex 2 subunit alpha 1)
- slc18a3b (solute carrier family 18 member 3b)
- ap5z1 (adaptor related protein complex 5 subunit zeta 1)
- ap1b1 (adaptor related protein complex 1 subunit beta 1)
- ap3b1a (adaptor related protein complex 3 subunit beta 1a)
- ap4e1 (adaptor related protein complex 4 subunit epsilon 1)
- sgip1b (SH3GL interacting endocytic adaptor 1b)
- ap3d1 (adaptor related protein complex 3 subunit delta 1)
- ap1m1 (adaptor related protein complex 1 subunit mu 1)
- ap3b2 (adaptor related protein complex 3 subunit beta 2)
- ap1g2 (adaptor related protein complex 1 subunit gamma 2)
- slc18a3a (solute carrier family 18 member 3a)

GO term: AP-type membrane coat adaptor complex
Any of several heterotetrameric complexes that link clathrin (or another coat-forming molecule, as hypothesized for AP-3 and AP-4) to a membrane surface; they are found on coated pits and coated vesicles, and mediate sorting of cargo proteins into vesicles. Each AP complex contains two large (a beta and one of either an alpha, gamma, delta, or epsilon) subunits (110-130 kDa), a medium (mu) subunit (approximately 50 kDa), and a small (sigma) subunit (15-20 kDa).
Identifier: GO:0030119
Parent terms: is a membrane protein complex; part of membrane coat
Child terms with annotated genes: AP-3 adaptor complex (3); AP-4 adaptor complex (1); clathrin adaptor complex (15); AP-5 adaptor complex (1)
